lung cancer
Xenopus laevis, Alliance of Genome Resources disease annotations

A respiratory system cancer that is located in the lung.

Identifier: DOID:1324
Synonyms: cancer of lung; cancer of the lung; lung cancers; MAP3K8-RELATED CONDITION; PPP2R1B-RELATED CONDITION; pulmonary cancer
Parent terms: is a respiratory system cancer; is a Lung Neoplasms
Child terms with annotated genes: bronchus cancer (546); lung carcinoma (558); pulmonary blastoma (2); adenosquamous lung carcinoma (2); pulmonary neuroendocrine tumor (3)
Further genes annotated only to more specific terms: 445
Evidence codes: IEA electronic annotation

Associated genes (224):
- ace.L (angiotensin I converting enzyme L homeolog): implicated via orthology, IEA based on ACE (Hsa)
- acsl3.L: marker via orthology, IEA based on ACSL3 (Hsa)
- acsl3.S: marker via orthology, IEA based on ACSL3 (Hsa)
- adam28.2.L: implicated via orthology, IEA based on ADAM28 (Hsa)
- adam28.2.S: implicated via orthology, IEA based on ADAM28 (Hsa)
- alx4.L: implicated via orthology, IEA based on ALX4 (Hsa)
- alx4.S (ALX homeobox 4 S homeolog): implicated via orthology, IEA based on ALX4 (Hsa)
- arid2.L: implicated via orthology, IEA based on ARID2 (Hsa)
- arid2.S (AT-rich interaction domain 2 S homeolog): implicated via orthology, IEA based on ARID2 (Hsa)
- atr.L: implicated via orthology, IEA based on ATR (Hsa)
- axin1.L: marker via orthology, IEA based on AXIN1 (Hsa) | implicated via orthology, IEA based on AXIN1 (Hsa)
- axin1.S: implicated via orthology, IEA based on AXIN1 (Hsa) | marker via orthology, IEA based on AXIN1 (Hsa)
- axin2l.L: implicated via orthology, IEA based on AXIN2 (Hsa)
- axin2l.S: implicated via orthology, IEA based on AXIN2 (Hsa)
- braf.L (B-Raf proto-oncogene, serine/threonine kinase L homeolog): implicated via orthology, IEA based on BRAF (Hsa)
- braf.S: implicated via orthology, IEA based on BRAF (Hsa)
- ca12.L: marker via orthology, IEA based on CA12 (Hsa) | implicated via orthology, IEA based on CA12 (Hsa)
- calr.L: marker via orthology, IEA based on CALR (Hsa)
- calr.S: marker via orthology, IEA based on CALR (Hsa)
- casp8.L (caspase 8 L homeolog): implicated via orthology, IEA based on CASP8 (Hsa)
- cblb.L: implicated via orthology, IEA based on CBLB (Hsa)
- cblb.S: implicated via orthology, IEA based on CBLB (Hsa)
- ccng1.L: marker via orthology, IEA based on CCNG1 (Hsa)
- ccng1.S: marker via orthology, IEA based on CCNG1 (Hsa)
- cftr.L: implicated via orthology, IEA based on CFTR (Hsa)
- cftr.S: implicated via orthology, IEA based on CFTR (Hsa)
- chd4.L: implicated via orthology, IEA based on CHD4 (Hsa)
- chd4.S: implicated via orthology, IEA based on CHD4 (Hsa)
- chrna5.L: implicated via orthology, IEA based on CHRNA5 (Hsa)
- chrna5.S: implicated via orthology, IEA based on CHRNA5 (Hsa)
- chrna7.L: implicated via orthology, IEA based on CHRNA7 (Hsa)
- chrna7.S: implicated via orthology, IEA based on CHRNA7 (Hsa)
- chrnb4.L: implicated via orthology, IEA based on CHRNB4 (Hsa)
- chrnb4.S: implicated via orthology, IEA based on CHRNB4 (Hsa)
- clptm1l.S: implicated via orthology, IEA based on CLPTM1L (Hsa)
- col10a1.L: implicated via orthology, IEA based on COL10A1 (Hsa)
- col10a1.S: implicated via orthology, IEA based on COL10A1 (Hsa)
- col6a5.L: implicated via orthology, IEA based on COL6A5 (Hsa)
- col6a5.S: implicated via orthology, IEA based on COL6A5 (Hsa)
- comt.2.S: implicated via orthology, IEA based on COMT (Hsa)
- comt.L: implicated via orthology, IEA based on COMT (Hsa)
- comt.S: implicated via orthology, IEA based on COMT (Hsa)
- ctnnb1.L: marker via orthology, IEA based on CTNNB1 (Hsa)
- ctnnb1.S: marker via orthology, IEA based on CTNNB1 (Hsa)
- cttn.L: implicated via orthology, IEA based on CTTN (Hsa)
- cttn.S: implicated via orthology, IEA based on CTTN (Hsa)
- cxcr4.L: marker via orthology, IEA based on CXCR4 (Hsa)
- cxcr4.S: marker via orthology, IEA based on CXCR4 (Hsa)
- cyp1a1.L: implicated via orthology, IEA based on CYP1A1 (Hsa)
- cyp1a1.S: implicated via orthology, IEA based on CYP1A1 (Hsa)
- cyp24a1.L: marker via orthology, IEA based on CYP24A1 (Hsa) | implicated via orthology, IEA based on CYP24A1 (Hsa)
- cyp24a1.S: marker via orthology, IEA based on CYP24A1 (Hsa) | implicated via orthology, IEA based on CYP24A1 (Hsa)
- cyp2a6.10.L: implicated via orthology, IEA based on CYP2A6 (Hsa)
- cyp2a6.2.L: implicated via orthology, IEA based on CYP2A6 (Hsa)
- cyp2a6.2.S (cytochrome P450 family 2 subfamily a member 6 gene 2 S homeolog): implicated via orthology, IEA based on CYP2A6 (Hsa)
- cyp2a6.3.L (cytochrome P450 family 2 subfamily A member 6 gene 3 L homeolog): implicated via orthology, IEA based on CYP2A6 (Hsa)
- cyp2a6.4.L: implicated via orthology, IEA based on CYP2A6 (Hsa)
- cyp2a6.5.L: implicated via orthology, IEA based on CYP2A6 (Hsa)
- cyp2a6.7.L: implicated via orthology, IEA based on CYP2A6 (Hsa)
- cyp2a6.8.L: implicated via orthology, IEA based on CYP2A6 (Hsa)
- cyp2a6.9.L: implicated via orthology, IEA based on CYP2A6 (Hsa)
- cyp2a6.L: implicated via orthology, IEA based on CYP2A6 (Hsa)
- cyp2a6.S: implicated via orthology, IEA based on CYP2A6 (Hsa)
- dab2ip.L: implicated via orthology, IEA based on DAB2IP (Hsa)
- dab2ip.S: implicated via orthology, IEA based on DAB2IP (Hsa)
- dagla.L: implicated via orthology, IEA based on DAGLA (Hsa)
- dagla.S (diacylglycerol lipase, alpha S homeolog): implicated via orthology, IEA based on DAGLA (Hsa)
- ddr2.L: implicated via orthology, IEA based on DDR2 (Hsa)
- ddr2.S (discoidin domain receptor tyrosine kinase 2 S homeolog): implicated via orthology, IEA based on DDR2 (Hsa)
- ddr2l.S: implicated via orthology, IEA based on DDR2 (Hsa)
- dnmt1.L: marker via orthology, IEA based on DNMT1 (Hsa)
- dnmt1.S: marker via orthology, IEA based on DNMT1 (Hsa)
- dnmt3a.L: marker via orthology, IEA based on DNMT3A (Hsa)
- dnmt3a.S: marker via orthology, IEA based on DNMT3A (Hsa)
- dvl3.L: implicated via orthology, IEA based on DVL3 (Hsa)
- dvl3.S (dishevelled segment polarity protein 3 S homeolog): implicated via orthology, IEA based on DVL3 (Hsa)
- egfr.L: implicated via orthology, IEA based on EGFR (Hsa)
- egfr.S: implicated via orthology, IEA based on EGFR (Hsa)
- erbb2.L: implicated via orthology, IEA based on ERBB2 (Hsa)
- erbb2.S: implicated via orthology, IEA based on ERBB2 (Hsa)
- ercc5.L: marker via orthology, IEA based on ERCC5 (Hsa)
- esco2.L: marker via orthology, IEA based on ESCO2 (Hsa)
- esco2.S: marker via orthology, IEA based on ESCO2 (Hsa)
- ezh2.L: implicated via orthology, IEA based on EZH2 (Hsa)
- ezh2.S: implicated via orthology, IEA based on EZH2 (Hsa)
- faslg.L: implicated via orthology, IEA based on FASLG (Hsa)
- faslg.S: implicated via orthology, IEA based on FASLG (Hsa)
- fasn.L: marker via orthology, IEA based on FASN (Hsa)
- fgfr2.L: implicated via orthology, IEA based on FGFR2 (Hsa)
- fgfr2.S: implicated via orthology, IEA based on FGFR2 (Hsa)
- fosl2.L: implicated via orthology, IEA based on FOSL2 (Hsa)
- fosl2.S: implicated via orthology, IEA based on FOSL2 (Hsa)
- foxa1.L: implicated via orthology, IEA based on FOXA1 (Hsa)
- foxa1.S: implicated via orthology, IEA based on FOXA1 (Hsa)
- fut7.L: marker via orthology, IEA based on FUT7 (Hsa)
- gata1.L: marker via orthology, IEA based on GATA1 (Hsa)
- gata1.S (GATA binding protein 1 S homeolog): marker via orthology, IEA based on GATA1 (Hsa)
- gc.S: marker via orthology, IEA based on GC (Hsa)
- gpx1.L: implicated via orthology, IEA based on GPX1 (Hsa)
- gpx1.S: implicated via orthology, IEA based on GPX1 (Hsa)
- gpx3.L: marker via orthology, IEA based on GPX3 (Hsa)
- gpx3.S: marker via orthology, IEA based on GPX3 (Hsa)
- gstm1.S: implicated via orthology, IEA based on GSTM1 (Hsa)
- gstt1.L: implicated via orthology, IEA based on GSTT1 (Hsa)
- hnrnpl.L: implicated via orthology, IEA based on HNRNPL (Hsa)
- hnrnpl.S: implicated via orthology, IEA based on HNRNPL (Hsa)
- hs3st2.L: implicated via orthology, IEA based on HS3ST2 (Hsa)
- hs3st2.S: implicated via orthology, IEA based on HS3ST2 (Hsa)
- idh2.L: implicated via orthology, IEA based on IDH2 (Hsa)
- idh2.S: implicated via orthology, IEA based on IDH2 (Hsa)
- igf1r.L: implicated via orthology, IEA based on IGF1R (Hsa)
- igf1r.S: implicated via orthology, IEA based on IGF1R (Hsa)
- il1r2.L: implicated via orthology, IEA based on IL1R2 (Hsa)
- iqsec1.L: implicated via orthology, IEA based on IQSEC1 (Hsa)
- iqsec1.S: implicated via orthology, IEA based on IQSEC1 (Hsa)
- ireb2.L: implicated via orthology, IEA based on IREB2 (Hsa)
- irf1.L: implicated via orthology, IEA based on IRF1 (Hsa)
- irf1.S: implicated via orthology, IEA based on IRF1 (Hsa)
- irs4.L: implicated via orthology, IEA based on IRS4 (Hsa)
- irs4.S: implicated via orthology, IEA based on IRS4 (Hsa)
- itgav.L (integrin subunit alpha V L homeolog): implicated via orthology, IEA based on ITGAV (Hsa)
- kdm4a.L: marker via orthology, IEA based on KDM4A (Hsa)
- kdm4a.S: marker via orthology, IEA based on KDM4A (Hsa)
- kdm4b.L: marker via orthology, IEA based on KDM4B (Hsa)
- krasl.L (KRAS proto-oncogene, GTPase like L homeolog): marker via orthology, IEA based on KRAS (Hsa)
- krasl.S: marker via orthology, IEA based on KRAS (Hsa)
- lrp1b.L: implicated via orthology, IEA based on LRP1B (Hsa)
- lrp1b.S: implicated via orthology, IEA based on LRP1B (Hsa)
- map2k4.L: implicated via orthology, IEA based on MAP2K4 (Hsa)
- map2k4.S: implicated via orthology, IEA based on MAP2K4 (Hsa)
- map3k8.L: implicated via orthology, IEA based on MAP3K8 (Hsa)
- map3k8.S: implicated via orthology, IEA based on MAP3K8 (Hsa)
- mat2a.L (methionine adenosyltransferase II, alpha L homeolog): implicated via orthology, IEA based on MAT2A (Hsa)
- mat2a.S: implicated via orthology, IEA based on MAT2A (Hsa)
- mbd1.L: implicated via orthology, IEA based on MBD1 (Hsa)
- mbd1.S: implicated via orthology, IEA based on MBD1 (Hsa)
- mbd4.L (methyl-CpG binding domain 4, DNA glycosylase L homeolog): implicated via orthology, IEA based on MBD4 (Hsa)
- mbl2.L: implicated via orthology, IEA based on MBL2 (Hsa)
- mcl1.L: implicated via orthology, IEA based on MCL1 (Hsa)
- mcl1.S: implicated via orthology, IEA based on MCL1 (Hsa)
- mef2d.L: marker via orthology, IEA based on MEF2D (Hsa)
- mef2d.S: marker via orthology, IEA based on MEF2D (Hsa)
- mki67.L: marker via orthology, IEA based on MKI67 (Hsa)
- mki67.S: marker via orthology, IEA based on MKI67 (Hsa)
- mlh1.S (mutL homolog 1 S homeolog): implicated via orthology, IEA based on MLH1 (Hsa)
- mmp1.L: implicated via orthology, IEA based on MMP1 (Hsa)
- mmp1.S: implicated via orthology, IEA based on MMP1 (Hsa)
- mmp3.L: marker via orthology, IEA based on MMP3 (Hsa)
- mpo.L: implicated via orthology, IEA based on MPO (Hsa)
- mpo.S: implicated via orthology, IEA based on MPO (Hsa)
- mpzl3.L: implicated via orthology, IEA based on MPZL3 (Hsa)
- msh2.L: implicated via orthology, IEA based on MSH2 (Hsa)
- myc.L: marker via orthology, IEA based on MYC (Hsa)
- myc.S: marker via orthology, IEA based on MYC (Hsa)
- myd88.L: implicated via orthology, IEA based on MYD88 (Hsa)
- myd88.S: implicated via orthology, IEA based on MYD88 (Hsa)
- ncoa6.L: implicated via orthology, IEA based on NCOA6 (Hsa)
- ncoa6.S: implicated via orthology, IEA based on NCOA6 (Hsa)
- nf2.L (NF2, moesin-ezrin-radixin like (MERLIN) tumor suppressor L homeolog): implicated via orthology, IEA based on NF2 (Hsa)
- nf2.S (NF2, moesin-ezrin-radixin like (MERLIN) tumor suppressor S homeolog): implicated via orthology, IEA based on NF2 (Hsa)
- nfkb1.L: marker via orthology, IEA based on NFKB1 (Hsa)
- nfkb1.S: marker via orthology, IEA based on NFKB1 (Hsa)
- nfkbia.L: implicated via orthology, IEA based on NFKBIA (Hsa)
- nfkbia.S: implicated via orthology, IEA based on NFKBIA (Hsa)
- nos2.L: implicated via orthology, IEA based on NOS2 (Hsa)
- nos2.S: implicated via orthology, IEA based on NOS2 (Hsa)
- pagr1.L (PAXIP1 associated glutamate-rich protein 1 L homeolog): implicated via orthology, IEA based on PAGR1 (Hsa)
- pagr1.S: implicated via orthology, IEA based on PAGR1 (Hsa)
- pik3ca.L: implicated via orthology, IEA based on PIK3CA (Hsa)
- pik3ca.S: implicated via orthology, IEA based on PIK3CA (Hsa)
- pole.L: implicated via orthology, IEA based on POLE (Hsa)
- pot1.L: implicated via orthology, IEA based on POT1 (Hsa)
- ppp2r1b.L: implicated via orthology, IEA based on PPP2R1B (Hsa)
- ppp2r1b.S: implicated via orthology, IEA based on PPP2R1B (Hsa)
- prdm1.L: marker via orthology, IEA based on PRDM1 (Hsa)
- prdm1.S: marker via orthology, IEA based on PRDM1 (Hsa)
- rac1.L: implicated via orthology, IEA based on RAC1 (Hsa)
- rad52.S: implicated via orthology, IEA based on RAD52 (Hsa)
- recql.L: implicated via orthology, IEA based on RECQL (Hsa)
- rictor.L: implicated via orthology, IEA based on RICTOR (Hsa)
- rictor.S: implicated via orthology, IEA based on RICTOR (Hsa)
- rnaset2.L (ribonuclease T2 L homeolog): implicated via orthology, IEA based on RNASET2 (Hsa)
- rtel1.L: implicated via orthology, IEA based on RTEL1 (Hsa)
- setdb1.L: implicated via orthology, IEA based on SETDB1 (Hsa)
- setdb1.S: implicated via orthology, IEA based on SETDB1 (Hsa)
- sf3b4.L: implicated via orthology, IEA based on SF3B4 (Hsa)
- sf3b4.S (splicing factor 3b subunit 4 S homeolog): implicated via orthology, IEA based on SF3B4 (Hsa)
- sftpb.L: marker via orthology, IEA based on SFTPB (Hsa)
- sftpb.S: marker via orthology, IEA based on SFTPB (Hsa)
- shox2.L: implicated via orthology, IEA based on SHOX2 (Hsa)
- shox2.S: implicated via orthology, IEA based on SHOX2 (Hsa)
- slco1b3.L: marker via orthology, IEA based on SLCO1B3 (Hsa)
- slco1b3.S: marker via orthology, IEA based on SLCO1B3 (Hsa)
- sod2.L: implicated via orthology, IEA based on SOD2 (Hsa)
- sod2.S: implicated via orthology, IEA based on SOD2 (Hsa)
- sox9.L: marker via orthology, IEA based on SOX9 (Hsa) | implicated via orthology, IEA based on SOX9 (Hsa)
- sox9.S: marker via orthology, IEA based on SOX9 (Hsa) | implicated via orthology, IEA based on SOX9 (Hsa)
- src.L (SRC proto-oncogene, non-receptor tyrosine kinase L homeolog): implicated via orthology, IEA based on SRC (Hsa)
- src.S: implicated via orthology, IEA based on SRC (Hsa)
- srsf6.L: marker via orthology, IEA based on SRSF6 (Hsa)
- srsf6.S: marker via orthology, IEA based on SRSF6 (Hsa)
- stim1.L: implicated via orthology, IEA based on STIM1 (Hsa)
- stim1.S: implicated via orthology, IEA based on STIM1 (Hsa)
- sult1a1.S (sulfotransferase family 1A member 1 S homeolog): implicated via orthology, IEA based on SULT1A1 (Hsa)
- tert.L: marker via orthology, IEA based on TERT (Hsa)
- tes.L: implicated via orthology, IEA based on TES (Hsa)
- tes.S: implicated via orthology, IEA based on TES (Hsa)
- tnc.L (tenascin C L homeolog): marker via orthology, IEA based on TNC (Hsa)
- tnc.S: marker via orthology, IEA based on TNC (Hsa)
- tp63.L (tumor protein p63 L homeolog): implicated via orthology, IEA based on TP63 (Hsa)
- tp63.S: implicated via orthology, IEA based on TP63 (Hsa)
- tp73.L: implicated via orthology, IEA based on TP73 (Hsa)
- tp73.S: implicated via orthology, IEA based on TP73 (Hsa)
- trpc4.L: implicated via orthology, IEA based on TRPC4 (Hsa)
- trpc4.S: implicated via orthology, IEA based on TRPC4 (Hsa)
- ttr.L (transthyretin L homeolog): marker via orthology, IEA based on TTR (Hsa)
- ttr.S: marker via orthology, IEA based on TTR (Hsa)
- wt1.L: marker via orthology, IEA based on WT1 (Hsa)
- wt1.S: marker via orthology, IEA based on WT1 (Hsa)
- xpc.L: implicated via orthology, IEA based on XPC (Hsa)
- xrcc1.L (X-ray repair complementing defective repair in Chinese hamster cells 1 L homeolog): implicated via orthology, IEA based on XRCC1 (Hsa)
- xrcc1.S: implicated via orthology, IEA based on XRCC1 (Hsa)
- xrn2.L: implicated via orthology, IEA based on XRN2 (Hsa)
- xrn2.S: implicated via orthology, IEA based on XRN2 (Hsa)
